# SULT1A3

Organism: Homo sapiens
Source: miEAA, NPInter mature

microRNAs (18):
hsa-miR-1233-3p, hsa-miR-146b-3p, hsa-miR-150-3p, hsa-miR-154-3p, hsa-miR-3132, hsa-miR-3166, hsa-miR-345-5p, hsa-miR-373-3p, hsa-miR-4252, hsa-miR-487a-3p, hsa-miR-526b-3p, hsa-miR-548c-3p, hsa-miR-550a-5p, hsa-miR-616-3p, hsa-miR-623, hsa-miR-642a-5p, hsa-miR-767-3p, hsa-miR-888-3p
